GO term: adenosine deaminase activity
Species: Saccharomyces cerevisiae S288C
Database: Gene Ontology annotations
Description: Catalysis of the reaction: adenosine + H2O = inosine + NH4+.
Identifier: GO:0004000
Synonyms: adenosine deaminase reaction
Parent terms: is a hydrolase activity, acting on carbon-nitrogen (but not peptide) bonds, in cyclic amidines; is a deaminase activity
Child terms with annotated genes: tRNA-specific adenosine deaminase activity (3)
Aspect: molecular function
Evidence codes: IEA electronic annotation

Genes annotated directly (1):
- TAD1 (tRNA-specific adenosine deaminase): enables, IEA

Further genes annotated to more specific terms (2):
TAD2, TAD3
